Rpd3L-Expanded complex
Schizosaccharomyces pombe, Gene Ontology annotations

A protein complex that contains a histone deacetylase and is part of the chromatin remodeling machinery. In Saccharomyces cerevisiae this complex contains the Rpd3p, Sin3p, Ume1p, Pho23p, Sap30p, Sds3p, Cti6p, Rxt2p, Rxt3p, Dep1p, Ume6p, Ash1p, Dot6p, Snt1, Sif2p, Set3p, Hos2p, Tos4p and Tod6p proteins.

Identifier: GO:0070210
Synonyms: Clr6-LE complex
Parent terms: is a histone deacetylase complex; part of nuclear chromosome; part of chromatin
Aspect: cellular component
Evidence codes: IBA biological aspect of ancestor; IDA direct assay; IEA electronic annotation

Genes annotated directly (16):
- clr6 (class 1 histone deacetylase Clr6): part of, IDA PMID:19040720; IBA
- png2 (chromatin modification family protein Png2): part of, IDA PMID:19040720
- rxt2 (Clr6 and Rpd3L histone deacetylase complex subunit Rxt2): part of, IDA PMID:19040720
- pst1 (Clr6 I prime and Rpd3L histone deacetylase complex subunit Pst1): part of, IDA PMID:19040720; IEA
- hos2 (class 1 histone deacetylase Hos2): part of, IDA PMID:19040720; IBA
- sds3 (Clr6 and Rpd3L histone deacetylase complex subunit Sds3): part of, IDA PMID:19040720
- pst3 (SIN3 family co-repressor, Clr6 and Rpd3L histone deacetylase complex subunit Pst3): part of, IDA PMID:19040720; IEA
- rxt3 (Clr6 and Rpd3L histone deacetylase complex LCCL domain subunit Rxt3): part of, IDA PMID:19040720
- snt1 (Set3 complex SANT/Myb domain subunit Snt1): part of, IDA PMID:19040720
- laf2 (Clr6-associated factor 2 Laf2): part of, IDA PMID:19040720; IBA
- hif2 (Set3 complex subunit Hif2): part of, IDA PMID:19040720; IBA
- laf1 (clr6 L-associated factor 1 Laf1): part of, IDA PMID:19040720; IBA
- dep1 (Rpd3L histone deacetylase complex subunit, Sds3-like family protein Dep1): part of, IDA PMID:19040720
- set3 (putative histone H3 lysine methyltransferase Set3): part of, IDA PMID:19040720; IBA
- prw1 (histone chaperone, Clr6 and Rpd3L complex subunit Prw1): part of, IDA PMID:19040720; IBA
- cti6 (Rpd3L histone deacetylase complex PHD finger subunit Cti6): part of, IDA PMID:19040720; IBA
